Organism: Rattus norvegicus
Source: Gene Ontology annotations
Aspect: biological process
Evidence codes: ISO sequence orthology

Genes annotated directly (1):
- Gata4 (GATA binding protein 4): acts upstream of or within, ISO

GO term: lung lobe formation
The developmental process pertaining to the initial formation of a lung lobe from unspecified parts. This process begins with the specific processes that contribute to the appearance of the lobe and ends when the structural rudiment is recognizable. A lung lobe is a projection that extends from the lung.
Identifier: GO:0060464
Parent terms: is a anatomical structure formation involved in morphogenesis; part of lung lobe morphogenesis
